# GO0005891 voltage gated calcium channel complex

Organism: Mus musculus
Source: miEAA, miRWalk GO mature

microRNAs (12):
- mmu-miR-181a-5p
- mmu-miR-34b-5p
- mmu-miR-758-3p
- mmu-miR-17-5p
- mmu-miR-541-5p
- mmu-miR-15a-5p
- mmu-miR-362-5p
- mmu-miR-136-5p
- mmu-miR-190a-5p
- mmu-let-7b-5p
- mmu-miR-301b-3p
- mmu-miR-7b-5p
